ATXN7L1 (Homo sapiens): relations recorded in curated interaction databases

ATXN7L1 interacts with ALDH16A1 (BioGRID) [PMID 33961781]; APAF1 (BioGRID) [PMID 33961781]; APPBP2 (IntAct/BioGRID) [PMID 24981860]; ATG7 (BioGRID) [PMID 33961781]; ATXN7L3 (IntAct/BioGRID) [PMID 24981860, 26186194, 28514442, 33961781]; CDKN2C (BioGRID) [PMID 33961781]; CERK (BioGRID) [PMID 33961781]; COP1 (BioGRID) [PMID 33961781]; CS (IntAct/BioGRID) [PMID 30021884]; DDX11 (BioGRID) [PMID 33961781]; DDX19B (BioGRID) [PMID 33961781]; DET1 (BioGRID) [PMID 33961781]; DHX40 (BioGRID) [PMID 33961781]; EDC4 (BioGRID) [PMID 33961781]; ELP1 (IntAct/BioGRID) [PMID 24981860]; ELP3 (IntAct/BioGRID) [PMID 24981860]; ENY2 (BioGRID) [PMID 35271311]; FBXO38 (BioGRID) [PMID 33961781]; FGFR3 (IntAct) [PMID 32814053]; GABARAP (BioGRID) [PMID 33961781]; GFER (BioGRID) [PMID 33961781]; GGA1 (BioGRID) [PMID 32296183]; GNPAT (BioGRID) [PMID 33961781]; GSN (IntAct) [PMID 32814053]; H2BC21 (IntAct/BioGRID) [PMID 30021884].
ATXN7L1 interacts with HMGN2 (IntAct/BioGRID) [PMID 30021884]; HNRNPL (BioGRID) [PMID 28611215]; HSD17B8 (BioGRID) [PMID 33961781]; IFT122 (BioGRID) [PMID 33961781]; KAT2A (BioGRID) [PMID 31753913]; KCTD9 (BioGRID) [PMID 33961781]; KIF3A (BioGRID) [PMID 33961781]; KLF6 (IntAct/BioGRID) [PMID 35140242]; KRT31 (IntAct/BioGRID) [PMID 25416956]; KRTAP10-9 (IntAct/BioGRID) [PMID 25416956]; LANCL2 (BioGRID) [PMID 33961781]; LONRF2 (BioGRID) [PMID 33961781]; MAPK9 (BioGRID) [PMID 33961781]; MAU2 (BioGRID) [PMID 33961781]; MEIS2 (BioGRID) [PMID 33961781]; MRPL23 (IntAct/BioGRID) [PMID 24981860]; MRPS9 (IntAct/BioGRID) [PMID 30021884]; MYC (IntAct/BioGRID) [PMID 35140242]; NIPBL (BioGRID) [PMID 33961781]; PDE4DIP (BioGRID) [PMID 33961781]; PDLIM5 (BioGRID) [PMID 33961781]; PHF1 (IntAct/BioGRID) [PMID 25416956]; PHF23 (BioGRID) [PMID 33961781]; PLCG1 (BioGRID) [PMID 33961781]; PPP2CA (BioGRID) [PMID 33961781].
ATXN7L1 interacts with PPP2R2D (BioGRID) [PMID 33961781]; PRKAB1 (BioGRID) [PMID 33961781]; PUSL1 (BioGRID) [PMID 33961781]; RAB1A (IntAct/BioGRID) [PMID 24981860]; RAD50 (BioGRID) [PMID 33961781]; RHOC (IntAct/BioGRID) [PMID 24981860]; ROR2 (BioGRID) [PMID 32296183]; SGF29 (BioGRID) [PMID 33961781]; SHKBP1 (BioGRID) [PMID 33961781]; SLX4 (BioGRID) [PMID 37071664]; SP4 (BioGRID) [PMID 25416956]; SPIN3 (IntAct/BioGRID) [PMID 24981860]; SPRED1 (IntAct) [PMID 32814053]; SSPOP (BioGRID/HPRD) [PMID 12421765]; TAF12 (BioGRID) [PMID 33961781]; TARBP1 (BioGRID) [PMID 33961781]; THNSL1 (BioGRID) [PMID 33961781]; TRIM55 (BioGRID) [PMID 31391242]; TRIM63 (IntAct/BioGRID) [PMID 31391242]; TTC32 (IntAct/BioGRID) [PMID 24981860]; TYSND1 (BioGRID) [PMID 33961781]; UPF1 (BioGRID) [PMID 33961781]; USO1 (BioGRID) [PMID 33961781]; USP22 (BioGRID) [PMID 33961781, 35271311]; USP27X (BioGRID) [PMID 33961781].
ATXN7L1 interacts with VENTX (BioGRID) [PMID 32296183]; VEZF1 (BioGRID) [PMID 32296183]; WDHD1 (BioGRID) [PMID 33961781]; WDR4 (BioGRID) [PMID 33961781]; ZBTB10 (BioGRID) [PMID 33961781]; ZNF862 (IntAct) [PMID 12421765].
ATXN7L1 is in a complex with ADA (CORUM) [PMID 26468280]; ATXN7L2 (CORUM) [PMID 26468280]; ATXN7L3 (CORUM) [PMID 26468280]; KAT2A (CORUM) [PMID 26468280]; SGF29 (CORUM) [PMID 26468280]; SUPT20H (CORUM) [PMID 26468280]; SUPT3H (CORUM) [PMID 26468280]; SUPT7L (CORUM) [PMID 26468280]; TADA2B (CORUM) [PMID 26468280]; TADA3 (CORUM) [PMID 26468280]; TAF10 (CORUM) [PMID 26468280]; TAF12 (CORUM) [PMID 26468280]; TAF5L (CORUM) [PMID 26468280]; TAF6L (CORUM) [PMID 26468280]; TAF9 (CORUM) [PMID 26468280]; TAF9B (CORUM) [PMID 26468280]; TRRAP (CORUM) [PMID 26468280]; USP22 (CORUM) [PMID 26468280].